# Defective Homologous Recombination Repair (HRR) Due To BRCA2 Loss Of Function R-HSA-9701190

Organism: Homo sapiens
Source: Enrichr library Reactome 2022
Set type: genes taking part in a curated pathway
Resource: https://reactome.org/download-data

Genes (41):
- ARTN (artemin)
- ATM (ATM serine/threonine kinase)
- ATRIP (ATR interacting protein)
- BARD1 (BRCA1 associated RING domain 1)
- BLM (BLM RecQ like helicase)
- BRCA1 (BRCA1 DNA repair associated)
- BRCA2 (BRCA2 DNA repair associated)
- BRIP1 (BRCA1 interacting DNA helicase 1)
- DNA2 (DNA replication helicase/nuclease 2)
- EXO1 (exonuclease 1)
- HUS1 (HUS1 checkpoint clamp component)
- KAT5 (lysine acetyltransferase 5)
- MRE11 (MRE11 double strand break repair nuclease)
- PALB2 (partner and localizer of BRCA2)
- POLR1A (RNA polymerase I subunit A)
- POLR1B (RNA polymerase I subunit B)
- RAD17 (RAD17 checkpoint clamp loader component)
- RAD50 (RAD50 double strand break repair protein)
- RAD51 (RAD51 recombinase)
- RAD51AP1 (RAD51 associated protein 1)
- RAD51B (RAD51 paralog B)
- RAD51C (RAD51 paralog C)
- RAD51D (RAD51 paralog D)
- RAD9A (RAD9 checkpoint clamp component A)
- RAD9B (RAD9 checkpoint clamp component B)
- RBBP8 (RB binding protein 8, endonuclease)
- RFC2 (replication factor C subunit 2)
- RFC3 (replication factor C subunit 3)
- RFC4 (replication factor C subunit 4)
- RFC5 (replication factor C subunit 5)
- RHNO1 (RAD9-HUS1-RAD1 interacting nuclear orphan 1)
- RMI1 (RecQ mediated genome instability 1)
- RMI2 (RecQ mediated genome instability 2)
- RPA3 (replication protein A3)
- RRAD (RRAD, Ras related glycolysis inhibitor and calcium channel regulator)
- SEM1 (SEM1 26S proteasome subunit)
- SERPINA2 (serpin family A member 2 (gene/pseudogene))
- TOP3A (DNA topoisomerase III alpha)
- TOPBP1 (DNA topoisomerase II binding protein 1)
- WRN (WRN RecQ like helicase)
- XRCC2 (X-ray repair cross complementing 2)
